GO term: recombination nodule
Species: Sus scrofa
Database: Gene Ontology annotations
Description: An electron dense structure that is associated with meiotic chromosomes.
Identifier: GO:0005713
Parent terms: is a cellular anatomical structure; part of condensed nuclear chromosome
Aspect: cellular component
Evidence codes: IEA electronic annotation

Genes annotated directly (1):
- MSH4 (mutS homolog 4): located in, IEA
